Phenotype: Serrated incisors
Species: Homo sapiens
Database: Human Phenotype Ontology gene annotations
Description: Incisor teeth with irregular edges said to resemble a saw.
Identifier: HP:0034270
Synonyms: Jagged incisors
Parent terms: is a Abnormal incisor morphology

Genes with this phenotype in their diseases (1):
- CKAP2L (cytoskeleton associated protein 2L): Filippi syndrome (OMIM:272440)
